Organism: Gallus gallus
Source: miRDB v6.0
Method: targets predicted by MirTarget, scored from 50 to 100; a score above 80 is most likely real

Predicted targets, score 80 to 90 (57):
- ADRA1A (adrenoceptor alpha 1A)
- ANKRD13B (ankyrin repeat domain 13B)
- ANKRD17 (ankyrin repeat domain 17)
- ANKRD40 (ankyrin repeat domain 40)
- ARFIP2 (ADP ribosylation factor interacting protein 2)
- ATP2B4 (ATPase plasma membrane Ca2+ transporting 4)
- CACNA1B (calcium voltage-gated channel subunit alpha1 B)
- CACNA2D2 (calcium voltage-gated channel auxiliary subunit alpha2delta 2)
- CHD1W (chromodomain helicase DNA binding protein 1W)
- CLIC2 (chloride intracellular channel 2)
- CSNK2A1 (casein kinase 2 alpha 1)
- CTDSP1 (CTD small phosphatase 1)
- DBR1 (debranching RNA lariats 1)
- DOCK5 (dedicator of cytokinesis 5)
- DUSP23 (dual specificity phosphatase 23)
- EEA1 (early endosome antigen 1)
- EPB41L1 (erythrocyte membrane protein band 4.1 like 1)
- FBXO41 (F-box protein 41)
- FKBP10 (FK506 binding protein 10)
- GABRG1 (gamma-aminobutyric acid type A receptor gamma1 subunit)
- GALE (UDP-galactose-4-epimerase)
- GAS2L2 (growth arrest specific 2 like 2)
- GIT2 (GIT ArfGAP 2)
- GRB2 (growth factor receptor bound protein 2)
- GRIA4 (glutamate ionotropic receptor AMPA type subunit 4)
- H2A2BL (H2A histone 2BL)
- HIST1H2B5L (histone cluster 1, H2B-V-like (similar to human histone cluster 1, class H2B genes))
- IFFO2 (intermediate filament family orphan 2)
- ILK (integrin linked kinase)
- ITPKA (inositol-trisphosphate 3-kinase A)
- KDM2A (lysine (K)-specific demethylase 2A)
- LRIT2 (leucine rich repeat, Ig-like and transmembrane domains 2)
- MAP1S (microtubule associated protein 1S)
- MAP2K3 (mitogen-activated protein kinase kinase 3)
- MAPT (microtubule associated protein tau)
- MGLL (monoglyceride lipase)
- NEURL1 (neuralized E3 ubiquitin protein ligase 1)
- NXPH3 (neurexophilin 3)
- ONECUT2 (one cut homeobox 2)
- PASD1 (PAS domain containing 1)
- PDXK (pyridoxal (pyridoxine, vitamin B6) kinase)
- PIK3IP1 (phosphoinositide-3-kinase interacting protein 1)
- RAB14 (RAB14, member RAS oncogene family)
- SETBP1 (SET binding protein 1)
- SOX13 (SRY-box 13)
- STIM1 (stromal interaction molecule 1)
- STK26 (serine/threonine protein kinase 26)
- TFAP2B (transcription factor AP-2 beta)
- TGFBR2L (transforming growth factor beta receptor 2 like)
- TMEM213 (transmembrane protein 213)
- TTI2 (TELO2 interacting protein 2)
- UNCX (UNC homeobox)
- VSTM2L (V-set and transmembrane domain containing 2 like)
- ZBTB7A (zinc finger and BTB domain containing 7A)
- ZDHHC21 (zinc finger DHHC-type containing 21)
- ZNF236 (zinc finger protein 236)
- ZYX (zyxin)

Predicted targets, score 90 to 100 (22):
- COCH (cochlin)
- DIRAS1 (DIRAS family GTPase 1)
- DPYSL2 (dihydropyrimidinase like 2)
- ELFN1 (extracellular leucine rich repeat and fibronectin type III domain containing 1)
- ELN (elastin)
- EXOC6B (exocyst complex component 6B)
- EXOSC2 (exosome component 2)
- HSPA12A (heat shock protein family A (Hsp70) member 12A)
- INTS9 (integrator complex subunit 9)
- KLHDC7A (kelch domain containing 7A)
- LOC100859020 (rab9 effector protein with kelch motifs-like)
- NHLH1 (nescient helix-loop-helix 1)
- PHOSPHO1 (phosphoethanolamine/phosphocholine phosphatase)
- PLEKHM1 (pleckstrin homology and RUN domain containing M1)
- SLCO2A1 (solute carrier organic anion transporter family member 2A1)
- SOGA1 (suppressor of glucose, autophagy associated 1)
- STMN2 (stathmin 2)
- SYNGR1 (synaptogyrin 1)
- TINAGL1 (tubulointerstitial nephritis antigen like 1)
- TRAK1 (trafficking kinesin protein 1)
- UBE2O (ubiquitin conjugating enzyme E2 O)
- UCN3 (urocortin 3)

Transcript models since retired from RefSeq, score 80 or more (61):
- XM_015285110
- XM_004941095
- XM_015285109
- XM_015293419
- XM_015300463
- XM_425395
- XM_015278643
- XM_015287040
- XM_015297322
- XM_004941184
- XM_004941096
- XM_015296227
- XM_015275136
- XM_015293430
- XM_004936967
- XM_015276513
- XM_015275134
- XM_015282415
- XM_015296226
- XM_004935191
- XM_004935194
- XM_015292788
- XM_015295378
- XM_015281729
- XM_015272640
- XM_015275137
- XM_015301032
- XM_415619
- XM_004941185
- XM_015297650
- XM_015286063
- XM_015287041
- XM_015275133
- XM_015276512
- XM_015296236
- XM_015287039
- XM_015281730
- XM_015281731
- XM_015281594
- XM_015276514
- XM_015275135
- XM_015293412
- XM_004941182
- XM_015281732
- XM_015272625
- XM_420892
- XM_015288648
- XM_015273983
- NM_001030897
- XM_015278277
- XM_015295376
- XM_015297653
- XM_015293437
- XM_015294493
- XM_015275139
- XM_015298359
- XM_015300462
- XM_015272641
- XM_015280909
- XM_015275138
- XM_015278278

microRNA: gga-miR-1594
